Structure: medulla layer M10
Species: Drosophila melanogaster
Database: Alliance of Genome Resources curated wild-type expression
Description: Inner-most layer of the medulla. Practically it is defined by the height of the T4 neuron terminal arborizations.
Identifier: FBbt:00003760
Synonyms: T4 layer
Parent terms: is a medulla layer; part of inner medulla

Genes expressed here (3):
- ChAT (Choline acetyltransferase): (adult stage, immunohistochemistry) PMID:10441750
- DIP-gamma (Dpr-interacting protein gamma): (pharate adult stage P15(i), in situ reporter) PMID:26687361; (pharate adult stage P13, in situ reporter) PMID:26687361; 4 more
- ort (ora transientless): (adult stage, in situ reporter) PMID:18957224
